Transcription factor: ZNF35 (zinc finger protein 35)
Species: Homo sapiens
Database: ChEA3 tissue library, adipose
Content: genes co-expressed with the factor in samples of this tissue

Co-expressed genes (300):
TMX2P1, TASOR2, ZNF17, SYDE2, PRORP, MRPS30, URB2, ZNF772, NUP35, AL109923.1, ASCC3, KLHL18, IBTK, BZW1P2, G3BP1, RLIM, SLC39A9, ZNF484, FASTKD2, TP53RK, SELENOI, SPRTN, SFXN1, PIGN, FBXO22,
ARMC8, MRPL19, ZNF79, FASTKD5, MFAP3, RANBP17, ZKSCAN5, UTP20, ZNF124, USP38, GALK2, TRIM37, OTULIN, FOCAD, ZNF132, WDR3, YARS2, PPEF2, DDX31, RAP1GDS1, ARFGEF2, SEC23A, USP32, UBE3C, ZNF697,
PPM1D, ABCE1, POLR1B, AFG3L2, PDE12, GFPT1, PAFAH1B2, AASDH, FAM151B, TMPPE, MIB1, DNAH14, CDKN1A, NCR3LG1, KLHL11, CACUL1, HECTD1, FERRY3, PPAT, STYX, DCAF13, NBAS, KIAA1586, GATC, ERCC8,
TNPO1, DHX8, NRSN1, AL513412.1, GEMIN5, INVS, LARS2, IARS1, EXOSC3, VMA21, ZNF805, DDX20, NOC3L, MAPK6, POLR3B, TGS1, TTI1, PTPDC1, NUDT4B, NUDT4P2, DNAI3, CYP51A1, OGFOD1, RBM12, DNM1P47,
PRKCE, ZBED4, TBCCD1, URB1, LRBA, GTPBP8, CLPB, AEN, ZNF45, UHMK1, NDUFS1, EXOC8, GXYLT2, TEFM, GBE1, ZNF485, ZYG11B, ABCA1, ATR, UBE3D, NF2, ZNF229, GTPBP4, MDM2, ZNF586,
DMXL1, MARS2, GZF1, CCDC134, KBTBD6, CAND1, STARD4, NAA25, RP11-378G13.2, ZNF749, RP11-176H8.1, RIMBP3C, ANKRD13C, FCRLA, CDK6, TOR1AIP2, SMG8, B3GALNT2, PLLP, DNAJC16, PLCG2, TAF2, AP4E1, INTS13, POLH,
ZNF81, TMEM135, INTS2, VTI1A, POLR1E, ZW10, MAK16, CARNMT1, VANGL1, OMA1, TRHDE, PCDHGB8P, AL356053.1, MTFR1, NSFP1, GLRX2, NANP, COA7, ZNF644, ERCC6L2, ZNF543, RRM2B, ZBTB5, TMEM184C, PTPN13,
RP11-598P20.3, FSBP, REST, ANAPC1, HEATR1, RPUSD2, FBXO28, SLC30A6, NUP155, SRFBP1, MTAP, RPL7L1P3, DCTN4, RARS1, SLC9A6, APLF, RP11-557J10.3, SACK1A, RBMXL1, PHTF1, SLC25A51, STARD7, ZRANB3, POLR2B, UBASH3B,
CAMSAP1, FAF2, GAPVD1, PANK1, UTP15, MRPL30, SSR1, PANK3, CCNT1, SLC25A52, TRMT10C, HACD1, GPR180, APELA, FDXR, SLC2A14, WARS2, PRPSAP2, RRP8, ZNF563, PDSS1, AP5S1, LEMD3, AC096949.1, SKIC3,
ZNF280C, HSD17B7, RP11-613M10.8, TNPO3, PRMT3, COQ2, SPTY2D1, LZIC, FRRS1, XPO4, QRSL1, CCNH, HACD3, SRPRB, UBE4A, GNL3L, PLA2G10, HBS1L, CCDC43, USP45, PDHX, SLC35B4, AARS2, AREL1, GFM2,
HEATR3, EEF1A1P3, ZNF354B, USP46, BORCS5, ATP11B, TDG, SLC25A13, SLC16A1, SLC19A2, FANCB, RANBP6, OSBPL10, GUF1, PANX1, ADAM17, POFUT3, ZUP1, PDCD11, AMER1, DIP2B, FAR2, XPNPEP1, KDM1A, ATP6V1A,
RPS3AP44, ZNF286A, MPHOSPH9, LETM1, CLTC, MSMO1, SDE2, ZNF436, TBC1D19, SCO1, SNTB1, ZBED6, ACSF2, ZNF587B, ZNF8-ERVK3-1, UBE3A, ZNF544, ULBP3, SNRNP40, XPR1, PCDHGA1, TMEM33, MAGT1, PDSS2, PNPO
